Organism: Homo sapiens
Source: CellMarker 2.0
Tissue: Intestine
Condition: normal

Marker genes (1):
- CD69 (CD69 molecule): experiment (PMID 31689241)

Cell type: Tissue-resident cell, Intestine
Papers: NKp46-expressing human gut-resident intraepithelial Vδ1 T cell subpopulation exhibits high antitumor activity against colorectal cancer. JCI insight 2019 (PMID 31689241)
